GO term: L-serine transport
Species: Schizosaccharomyces pombe
Database: Gene Ontology annotations
Description: The directed movement of L-serine, the L-enantiomer of 2-amino-3-hydroxypropanoic acid, into, out of or within a cell, or between cells, by means of some agent such as a transporter or pore.
Identifier: GO:0015825
Parent terms: is a L-amino acid transport; is a serine transport
Child terms with annotated genes: L-serine transmembrane import into vacuole (1)
Aspect: biological process
Evidence codes: IEA electronic annotation

Genes annotated directly (1):
- fsf1 (sideroflexin Fsf1): involved in, IEA

Further genes annotated to more specific terms (1):
avt5
